# CUCUGGG

Organism: Sus scrofa
Source: miEAA, miRBase Seed family mature

microRNAs (2):
ssc-miR-326, ssc-miR-330
